Organism: Mus musculus
Source: Alliance of Genome Resources curated wild-type expression
Aspect: anatomical structure

Genes expressed here (7):
- Cbln1 (cerebellin 1 precursor protein): (TS28, RNA in situ) PMID:16930405
- Cln5 (ceroid-lipofuscinosis, neuronal 5): (TS28, immunohistochemistry) PMID:25303899
- Cln3 (CLN3 lysosomal/endosomal transmembrane protein, battenin): (TS28, immunohistochemistry) PMID:25303899
- Herc2 (HECT and RLD domain containing E3 ubiquitin protein ligase 2): (TS28, knock-in reporter) PMID:27528230
- Tpp1 (tripeptidyl peptidase I): (TS28, immunohistochemistry) PMID:25303899
- Lsamp (limbic system-associated membrane protein): (TS28, knock-in reporter) PMID:24633737; (TS28, RNA in situ) PMID:24633737
- Cbln2 (cerebellin 2 precursor protein): (TS28, RNA in situ) PMID:16930405

Structure: retrosplenial granular cortex
Identifier: EMAPA:37947
Parent terms: is a retrosplenial cortex
